Disease: Atelosteogenesis Type 2
Species: Rattus norvegicus
Database: Rat Genome Database disease ontology annotations
Identifier: DOID:9006897
Synonyms: AO2; AOII; atelosteogenesis De La Chapelle type; atelosteogenesis, type II; De La Chapelle Dysplasia; McAlister Dysplasia
Parent terms: is a atelosteogenesis
Evidence codes: ISO sequence orthology

Genes annotated directly (1):
- Slc26a2 (solute carrier family 26 member 2): ISO from CTD; ISO from OMIM; ISO from ClinVar PMID:10465113
